# lateral wall neural tube

Organism: Danio rerio
Source: Alliance of Genome Resources curated wild-type expression
Aspect: zebrafish anatomy

Portion of tissue on the side of the lumen of the neural tube.

Genes expressed here (2):
- ca16b (carbonic anhydrase XVI b): (Segmentation:20-25 somites, RNA in situ)
- ppp1r14ab (protein phosphatase 1, regulatory (inhibitor) subunit 14Ab): (Segmentation:20-25 somites, RNA in situ) PMID:21787765

Identifier: ZFA:0001435
Parent terms: is a anatomical entity; is a portion of tissue; part of neural tube
